Phenotype: pectoral fin field
Species: Danio rerio
Database: ZFIN single-gene phenotypes, by affected structure or process
Description: Embryonic region that develops into the pectoral fin bud.
Identifier: ZFA:0001453
Synonyms: pectoral fin fields
Parent terms: is a anatomical entity; is a embryonic structure; part of posterior lateral plate mesoderm
Aspect: zebrafish anatomy

Genes whose perturbation gives this phenotype (4):
- aldh1a2 (aldehyde dehydrogenase 1 family, member A2): (physical object quality) aldh1a2<i26/i26> ZDB-PUB-011002-4
- fibinb (fin bud initiation factor b): (morphology) WT + MO1-fibinb ZDB-PUB-070122-9
- pdlim7 (PDZ and LIM domain 7): (decreased size) WT + MO4-pdlim7 ZDB-PUB-101027-1; (distributed) WT + MO4-pdlim7 ZDB-PUB-101027-1
- wnt2ba (wingless-type MMTV integration site family, member 2Ba): (morphology) WT + MO1-wnt2ba ZDB-PUB-070122-9
